Organism: Homo sapiens
Source: Harmonizome dataset GeneRIF Biological Term Annotations
Set type: biological term
Association: gene-biological term associations from literature-supported statements describing functions of genes
Measurement: association by literature curation

Genes (74):
AGO2, APC, ASIC3, BDKRB2, BDNF, BIRC5, C1QA, C9orf72, CCNB1, CD5, CD82, CDK1, CLEC7A, DDX41, DHX9, ECE1, EGLN1, EZH2, FAU, FCRL5, FFAR1, GAPDH, GPR39, HCK, IFIH1,
IFNA2, IFRD1, IL31, IL4, ITGB1, JUN, KCNMA1, KLK3, LCAT, LEPR, LRRK2, MAPK1, MAPK3, MAPT, MOXD2P, NEWENTRY, NFE2L2, NOP53, NPC1, NPC2, OSBP, PANK2, PARP1, PEX10, PKD1,
PTER, RIGI, ROCK1, SAMHD1, SARM1, SCN9A, SLC67A1, SLC6A4, SLPI, SMARCA5, SPI1, STARD3, STING1, STX6, TGFB1, TLR2, TLR3, TLR4, TLR7, TLR8, TNF, VEGFA, WRNIP1, YBX3

Set: sense
